GO term: meiotic DNA repair synthesis
Species: Sus scrofa
Database: Gene Ontology annotations
Description: During meiosis, the synthesis of DNA proceeding from the broken 3' single-strand DNA end that uses the homologous intact duplex as the template.
Identifier: GO:0000711
Parent terms: is a DNA synthesis involved in DNA repair; is a meiosis I cell cycle process
Aspect: biological process
Evidence codes: IBA biological aspect of ancestor; IEA electronic annotation

Genes annotated directly (2):
- SPATA22 (spermatogenesis associated 22): involved in, IEA
- SYCP1 (synaptonemal complex protein 1): involved in, IBA
